Organism: Canis lupus familiaris
Source: Gene Ontology annotations
Aspect: molecular function
Evidence codes: IBA biological aspect of ancestor; IEA electronic annotation

Genes annotated directly (5):
- A0A8I3NG29: enables, IEA; IBA
- DDB1 (damage specific DNA binding protein 1): contributes to, IEA
- DDB2 (damage specific DNA binding protein 2): contributes to, IBA; IEA | enables, IEA
- ERCC1 (ERCC excision repair 1, endonuclease non-catalytic subunit): enables, IEA; IBA
- XPA (XPA, DNA damage recognition and repair factor): enables, IEA; IBA

Genes annotated directly: enables, IEA (38):
- APTX (aprataxin)
- AUNIP (aurora kinase A and ninein interacting protein)
- CREBBP (CREB binding protein)
- CRY2 (cryptochrome circadian regulator 2)
- CYREN (cell cycle regulator of NHEJ)
- DCLRE1C (DNA cross-link repair 1C)
- EP300 (E1A binding protein p300)
- ERCC2 (ERCC excision repair 2, TFIIH core complex helicase subunit)
- H2AX (H2A.X variant histone)
- HMGB1 (high mobility group box 1)
- HMGB2 (high mobility group box 2)
- MSH2 (mutS homolog 2)
- MSH6 (mutS homolog 6)
- NBN (nibrin)
- NEIL1 (nei like DNA glycosylase 1)
- NEIL2 (nei like DNA glycosylase 2)
- NEIL3 (nei like DNA glycosylase 3)
- NTHL1 (nth like DNA glycosylase 1)
- OGG1 (8-oxoguanine DNA glycosylase)
- PARP1 (poly(ADP-ribose) polymerase 1)
- PCNA (proliferating cell nuclear antigen)
- POLH (DNA polymerase eta)
- POLI (DNA polymerase iota)
- POLK (DNA polymerase kappa)
- RAD23A (RAD23 homolog A, nucleotide excision repair protein)
- RAD23B (RAD23 homolog B, nucleotide excision repair protein)
- REV1 (REV1 DNA directed polymerase)
- RPS3 (ribosomal protein S3)
- SDE2 (SDE2 telomere maintenance homolog)
- SIRT6 (sirtuin 6)
- SMC6 (structural maintenance of chromosomes 6)
- TP53BP1 (tumor protein p53 binding protein 1)
- TP63 (tumor protein p63)
- XNDC1 (XRCC1 N-terminal domain containing 1)
- XPC (XPC complex subunit, DNA damage recognition and repair factor)
- XRCC1 (X-ray repair cross complementing 1)
- XRCC5 (X-ray repair cross complementing 5)
- XRCC6 (X-ray repair cross complementing 6)

Genes annotated directly: enables, IBA; IEA (7):
A0A8I3NBB6, BRCA1, DCLRE1A, DCLRE1B, ERCC4, RBBP8, RPA3

Further genes annotated to more specific terms (5):
- BLM (BLM RecQ like helicase)
- HMCES (5-hydroxymethylcytosine binding, ES cell specific)
- MUTYH (mutY DNA glycosylase)
- RECQL4 (RecQ like helicase 4)
- WRN (WRN RecQ like helicase)

GO term: damaged DNA binding
Binding to damaged DNA.
Identifier: GO:0003684
Parent terms: is a DNA binding
Child terms with annotated genes: oxidized DNA binding (9); DNA-(abasic site) binding (1); single-strand break-containing DNA binding (3)
